Set: TG(20:2n6/o-18:0/20:5(5Z,8Z,11Z,14Z,17Z))
Species: Homo sapiens
Database: Harmonizome dataset HMDB Metabolites of Enzymes
Link: http://www.hmdb.ca/metabolites/HMDB53650
Set type: metabolite
Association: protein-metabolite associations by manual literature curation
Measurement: association by literature curation

Genes (34):
- APOA1 (apolipoprotein A1)
- APOA4 (apolipoprotein A4)
- APOA5 (apolipoprotein A5)
- APOB (apolipoprotein B)
- APOC3 (apolipoprotein C3)
- APOE (apolipoprotein E)
- CD36 (CD36 molecule (CD36 blood group))
- CEL (carboxyl ester lipase)
- CES1 (carboxylesterase 1)
- CETP (cholesteryl ester transfer protein)
- CPT1A (carnitine palmitoyltransferase 1A)
- CPT1B (carnitine palmitoyltransferase 1B)
- CPT2 (carnitine palmitoyltransferase 2)
- DGAT1 (diacylglycerol O-acyltransferase 1)
- DGAT2 (diacylglycerol O-acyltransferase 2)
- LIPA (lipase A, lysosomal acid type)
- LIPC (lipase C, hepatic type)
- LIPE (lipase E, hormone sensitive type)
- LIPF (lipase F, gastric type)
- LIPG (lipase G, endothelial type)
- LPL (lipoprotein lipase)
- MGLL (monoglyceride lipase)
- MOGAT1 (monoacylglycerol O-acyltransferase 1)
- MOGAT2 (monoacylglycerol O-acyltransferase 2)
- MOGAT3 (monoacylglycerol O-acyltransferase 3)
- MTTP (microsomal triglyceride transfer protein)
- P4HB (prolyl 4-hydroxylase subunit beta)
- PLB1 (phospholipase B1)
- PNLIP (pancreatic lipase)
- PNLIPRP1 (pancreatic lipase related protein 1)
- PNLIPRP2 (pancreatic lipase related protein 2 (gene/pseudogene))
- PNPLA3 (patatin like domain 3, 1-acylglycerol-3-phosphate O-acyltransferase)
- PNPLA4 (patatin like domain 4, phospholipase and triacylglycerol lipase)
- SLC27A1 (solute carrier family 27 member 1)
